Organism: Drosophila melanogaster
Source: ChIP-Atlas target genes
Method: ChIP-seq peaks within 1 kb of the transcription start site, averaged over public experiments; at most 1,000 genes are listed

Genes ranked by mean peak score (1000):
CG11964, Cks30A, QIL1, CG3548, ATPsynF, CG4612, Brca2, Wdr62, CG42446, CG17931, Lac, beta-PheRS, trbd, dmt, CG7881, CaMKII, CG5916, Mic26-27, dre4, RpL37A, RpL37-1, CG9018, ACXD, Scm, Dh44, CG6479,
stx, ras, cyst, Meltrin, NAT1, CG9344, CG15650, PpV, TER94, pug, Gbeta76C, CG8765, CG46459, CG14683, PolA1, ssh, Nmnat, PhKgamma, stl, CycB, Eaf, l(3)psg2, CG5674, CG14252, Ilk,
Trmt112, RpL30, smg, CG5087, Pi3K68D, Pde11, CG15160, aux, CG31516, ScsbetaA, mib1, Socs16D, JYalpha, CSN7, mus301, Setx, eIF3d1, GILT2, Gyf, Set2, CG1998, Taf1, oaf, bsf, Slh,
RpL22, Ntf-2r, CG5359, ClpP, CtsL4, CG32473, Fancm, Nf1, CG9902, CG18011, PlexB, mago, Tmtc3, Tfb1, Arc2, CG1965, CG1105, CG6621, Sse, kkv, Epg5, CG1172, Sin1, CG17385, stai,
CG9175, Pits, MFS16, CG34203, Rab26, Pc, CG5510, yrt, tant, porin, inc, alph, SmydA-3, Jon65Ai, CG6325, CG31041, CG14795, mtgo, dmpd, l(3)80Fj, jagn, Vps36, Tim17b, Liprin-beta, CG42354,
Mat1, fra, cos, Dhx15, Klp98A, JMJD4, timeout, CG7457, CG34308, Rad23, G9a, CG3038, Nct, CG7006, RpS30, TppII, Nrk, ND-MWFE, CG42340, CG3918, CG13430, BORCS7, dUTPase, COX7AL2, CG10874,
Art8, RpL41, NaCP60E, vimar, trx, CG43367, CG30156, CG17002, Mul1, CG9801, Nasp, CheA56a, CG30122, Zdhhc8, BCL7-like, Atf-2, Usp1, BubR1, Dbp80, Rab30, Caper, CG31957, MED4, Cdc27, dome,
Ubqn, CG18528, betaCOP, CG12702, Nipsnap, sowah, CG10565, stc, vtd, CG13088, Mfe2, wapl, Ubc6, rg, CG32767, CG15465, htk, Rbpn-5, CG34396, Sec8, CG40191, Cdk2, tty, fliI, Polr2H,
CG44001, CG44000, CG33995, CG31650, CG11247, mbt, lute, Spt20, RpL14, Nelf-E, CG3407, CG14561, CG10038, vig, Map205, Hrs, Yif1, Socs36E, CG6425, CG17681, CycA, wuho, Top3beta, Pep, pps,
alien, Vps16A, Try29F, TrpRS, Fign, Dip-C, CG8837, CG18661, Sirt4, CG4119, cno, U4-U6-60K, CG7564, tej, Nrg, CG8613, TfIIEalpha, CycT, Sar1, SERCA, Wee1, RtGEF, La, Cpsf160, Asx,
Ltn1, Dis3, CG9300, Rrp5, CG18508, conv, Sps1, CG31122, CG10864, TAF1B, Invadolysin, CG42759, eIF4G2, CG34355, CG33111, zpg, Rexo5, OstDelta, CG32409, CG14488, trr, mRpL16, FAM21, CG11180, heph,
Ssdp, CG7985, CG2003, brun, CG2614, CG17683, xmas, baz, pic, CG7966, retm, frj, Ino80, Aptx, CG12236, vap, unc, Hacl, Dyrk3, Cadps, CG3626, CG15445, CG12698, l(2)gd1, Reps,
CG13096, cmet, cana, PDCD-5, MED10, Hsc20, PolA2, CG7326, Dora, CG31064, snRNP-U1-C, gukh, CG4502, Roc2, Buffy, rux, MCTS1, THADA, Hers, Rnp4F, Mcm3, Glo1, Rme-8, CG31021, CG2246,
spas, ari-2, Miro, Ulp1, E(var)3-9, CG14903, CG11975, PIG-C, Dpm2, CG12016, SkpA, Hr39, Hmt4-20, CG31626, CG30428, Smg5, CG31457, Ance, CG5757, CG5098, FBXO11, Claspin, Top2, CG10026, Bre1,
LeuRS-m, Dhc64C, Mpcp2, CG43246, CG41128, eIF4B, gnu, NHP2, Incenp, Spf30, Br140, Gp150, CG12163, IntS8, omd, msk, flfl, Arp3, smo, Pym, Drp1, CG17078, CG4853, ro, T48,
CG8675, CG8728, CG30380, CG30379, VhaAC45, Gnptab, CG9988, CG10011, GluProRS, AP-1sigma, Mms19, Kat60, mi, RabX1, Or9a, Neb-cGP, Chchd3, CG9630, E(Pc), CG33217, RpL23A, CG46302, CG40439, CG9467, CG8526,
Prosalpha5, Hacd2, CG6420, CG14244, p24-2, Vps16B, Unc-115b, CG32939, CG2059, CG18542, CG1677, SCCRO4, Pex23, gammaCOP, Jasper, CSN3, CG15528, CG11456, Art4, nonA-l, ast, Vha55, Snx3, S, Mgat1,
CG43308, Rca1, lectin-22C, Su(dx), Esyt2, Cftr, ncm, CG31687, CG31683, CG18858, AMPdeam, trc, CG32221, spag, polo, bigmax, Phm, Pask, Hmu, DnaJ-60, CG42568, rdgBbeta, Mgtor, Tapdelta, ash1,
Taf6, Dci, Rcc1, mRpL13, eca, WRNexo, Nup43, CG9444, CG10602, mahj, esc, PTP-ER, ssp2, Nxf3, Meics, CG17249, Bro, CG6923, CG43062, CG5056, Fbxo42, CG3045, CG2017, CG10600, fl(2)d,
CG13339, Vha68-2, Mpc1, CG42613, Sos, CG16888, pod1, kibra, CdGAPr, CG10466, C3G, barc, Aef1, Nnf1a, HnRNP-K, mu2, Cnb, tank, CG42724, CG12194, CG10286, Alg-2, VhaPPA1-1, Sac1, Psf1,
CrebB, CG32318, r-l, dmrt93B, CG9776, CG14645, Sfmbt, CG5439, CG43925, CG11398, Sf3a1, Irc, nmo, Pop4, z, boi, Syx7, Alp1, CkIalpha, CG14657, mthl14, E(bx), Pop2, CG6928, ND-AGGG,
blw, CG42260, Syx16, HERC2, wap, Usp2, ScpX, CG17597, CG9986, CG40045, Rnf146, MED7, Dlg5, Cap-H2, CG4970, Nelf-A, CG3337, CG6845, arr, PAN3, Hmt-1, CG32486, tok, CG13630, atl,
Syx18, CG13192, scrib, plum, blanks, eIF2Bepsilon, Ocrl, CG10139, Fdx2, CG15012, Mob2, CG7394, RpS10b, RanGAP, Hs2st, RpS29, CG11857, d4, beag, Ada, Syb, RIOK2, GlnRS, phtf, hlk,
Plc21C, fwd, CG33170, CG33169, woc, CG14262, CG14260, mys, fs(1)h, CG10417, Pif1, CG31776, Mtch, Mkp, MBD-R2, CG34140, sw, CG6966, KLHL18, GCC185, Dap160, Cdc5, pths, CG1233, Sfp26Ad,
Gpdh1, dod, beta-Man, Caf1-180, aus, Regnase-1, pns, CG12091, AdipoR, RpS28a, Mgat2, Axn, lds, CG10445, how, Etf-QO, vir, bchs, Ptpmeg2, MFS17, Ice1, CG8611, CG3040, tgo, ben,
SMC1, Hsp68, UbcE2H, Rab21, Coa7, CG7546, Atox1, CG9875, CG5214, CG3500, CG34423, CG17734, Hr96, EMC6, pAbp, RhoGEF3, pcs, ORMDL, MED1, Fib, CG3085, nanos, mRpS21, Tango9, Rtf1,
Droj2, CG6791, CG11779, CG10418, CG11360, wkd, Lap1, Agps, Ccdc85, mEFTs, Dhc36C, CG4049, CG3253, mthl15, me31B, dco, Sxl, mge, Unc-115a, Trp1, lig, l(2)05714, CG17977, CG14043, csw,
CG11248, Als2, tun, mbc, Nup98-96, CG8249, Sec61alpha, Daxx, mTTF, htt, Rpt6, H, BTBD9, Atg8a, Nsun5, CG42359, l(3)76BDm, asf1, RpL23, Pex16, Pex14, CG13531, Sec24AB, elm, NFAT,
MED27, Git, Elp2, CG2691, EDTP, CG2875, CG18278, AstA-R1, Mapmodulin, stmA, CG31373, CG31278, CG11334, CG11333, RpS12, Adk2, grau, CG9346, RpL38, PIG-Wb, Gk2, CG7692, Idh3b, mRpL42, PIG-N,
Arl4, mnb, CG6788, Syx17, ORY, osa, Pxt, Polr1H, CG6073, CG34130, rod, pygo, PolI, RpL6, eIF3k, CG5273, ValRS, Kdm4B, Gprk1, CG3651, CG14314, Uch, CG34174, sktl, msl-1,
CG10336, Idh3a, CoRest, Cf2, CG31998, CG3008, CG2790, CG12851, tefu, Hsc70-4, CG32452, ArfGAP3, CG11737, Ptpa, CG9662, CG2519, CG15412, Sec23, NSD, MTA1-like, CSN6, BOD1, RNASEK, Cdc23, zetaCOP,
Gdap2, CG13032, dgrn, Sec20, Pka-R2, CG12128, RanBPM, Spec2, RpL13A, Dph4, Su(H), CIAPIN1, Mnn1, Zmynd8, eRF1, Vti1a, Rbbp5, RfC38, CG4751, plx, Rab23, Itpr, CG8635, myo, hpo,
ey, CG15120, eIF1A, Vps39, Polr2J, CG15141, CASK, bs, Rpp20, Phb2, Os-C, COX6B, CG7945, CG33986, CG33932, CG18809, CD98hc, RpS21, CG2991, alpha-Catr, CG16787, Spn, Rpn9, Hmgcr, fy,
emb, Ufl1, NUCB1, CG1943, p23, sxc, CG8950, Mov10, CG3857, CG3587, cert, Polr2F, Bdbt, dia, Rhau, Abl, pll, TfIIA-L, snf, robo1, mkg-p, cactin, Su(fu), Rbfox1, Pp4-19C,
Osbp, MED14, Cdk7, Tpt, CG31347, CG13667, Arp1, Rpn1, Mtr3, EndoA, CG14292, lin-52, CG17065, CG15771, Ntf-2, shtd, pds5, Rop, Ras64B, Mppe, CG6299, CG6294, Bulli, CG30059, CG10147,
CG10898, lin, SmE, Pgi, Ets97D, CG6254, CG34132, WASp, Pp1alpha-96A, mRpL39, Prosbeta2, CG7166, Alg11, bun, Fis1, Dd, CG1486, slmb, CG5793, P5CDh1, CG14563, tko, Yeti, UbcE2M, Ppt2,
Pomp, Cpsf6, Dhps, CG4707, CG42361, CG42360, tacc, sra, atms, alpha-Man-Ib, Pdhb, Mad1, Drep2, CG14414, Bin1, hts, Ufd1, NaPi-III, Ire1, CalpA, Mrm2, Spn88Eb, Mau2, Fibp, Deaf1,
CG17883, CG15715, ref(2)P, ave, Rpn6, r, RpL15, Chc, Nemp, l(3)80Fg, Prp8, Clamp, CG13177, prod, hyd, hdm, borr, Ykt6, Sirt2, Sbf, LTV1, Ku80, Cap-G, ERp44, CG4360,
CG3632, CG13326, stau, Spn55B, P5cr-2, CG5823, HUWE1, CG15118, CG15111, eIF3f1, Rpt1, CG30491, UQCR-Q, CG34250, CG5913, ckn, aPKC, CG12096, Bap60, RNaseZ, CG5114, CG12909, Cyfip, M6, Glg1,
Fkbp39, VhaM9.7-c, Teh2, TM9SF4, Su(var)3-7, Ravus, Nedd8, Alg9, kis, Capr, CG34313, CG32832, CG31743, moi, Tgs1, Polr2D, Ada2a, dlp, ZnT49B, Usp15-31, Uev1A, RecQ5, Membrin, CG8778

Factor: pzg (putzig)
